BLOC-2 complex
Xenopus tropicalis, Gene Ontology annotations

A protein complex required for the biogenesis of specialized organelles of the endosomal-lysosomal system, such as melanosomes and platelet dense granules. The human complex contains the Hps3, Hps5, and Hps6 proteins; the mouse complex contains ru2 and ru.

Identifier: GO:0031084
Parent terms: is a BLOC complex
Aspect: cellular component
Evidence codes: IBA biological aspect of ancestor; IEA electronic annotation

Genes annotated directly (3):
- hps3 (HPS3, biogenesis of lysosomal organelles complex 2 subunit 1): part of, IBA
- hps5 (Hermansky-Pudlak syndrome 5): part of, IEA
- hps6 (HPS6, biogenesis of lysosomal organelles complex 2 subunit 3): part of, IBA
